SCF-dependent proteasomal ubiquitin-dependent protein catabolic process
Candida tropicalis MYA-3404, Gene Ontology annotations

The chemical reactions and pathways resulting in the breakdown of a protein or peptide by hydrolysis of its peptide bonds, initiated by the covalent attachment of ubiquitin, with ubiquitin-protein ligation catalyzed by an SCF (Skp1/Cul1/F-box protein) complex, and mediated by the proteasome.

Identifier: GO:0031146
Synonyms: SCF-dependent proteasomal ubiquitin-dependent protein breakdown; SCF-dependent proteasomal ubiquitin-dependent protein catabolism; SCF-dependent proteasomal ubiquitin-dependent protein degradation
Parent terms: is a proteasome-mediated ubiquitin-dependent protein catabolic process
Aspect: biological process
Evidence codes: IEA electronic annotation

Genes annotated directly (2):
- CDC53 (cullin): acts upstream of or within, IEA
- TIP120 (Tip120p): acts upstream of or within, IEA
